# AC-430

Organism: Homo sapiens
Source: Probes & Drugs

Targets (9):
- JAK2 (Janus kinase 2): inhibitor, modulator; biochemical pActivity 6.52; drug target
- CYP3A4 (cytochrome P450 family 3 subfamily A member 4): biochemical pActivity 4.96
- CYP2C8 (cytochrome P450 family 2 subfamily C member 8): biochemical pActivity 4.64
- JAK1 (Janus kinase 1): biochemical pActivity 5.22
- CYP2C9 (cytochrome P450 family 2 subfamily C member 9): biochemical pActivity 4.76
- TYK2 (tyrosine kinase 2): biochemical pActivity 5.75
- JAK3 (Janus kinase 3): biochemical pActivity 4.98
- CYP2C19 (cytochrome P450 family 2 subfamily C member 19): biochemical pActivity 4.83
- ADORA3 (adenosine A3 receptor): biochemical pActivity 8.18
